exocytic vesicle
Schizosaccharomyces pombe, Gene Ontology annotations

A transport vesicle that mediates transport from an intracellular compartment to the plasma membrane, and fuses with the plasma membrane to release various cargo molecules, such as proteins or hormones, by exocytosis.

Identifier: GO:0070382
Synonyms: exocytic constitutive secretory pathway transport vesicle; exocytotic vesicle
Parent terms: is a transport vesicle; is a secretory vesicle
Aspect: cellular component
Evidence codes: IDA direct assay

Genes annotated directly (2):
- mug33 (protein mug33): is active in, IDA PMID:21652630
- cdc42 (Rho family GTPase Cdc42): is active in, IDA PMID:25837586
